Gene set: Retinal Pigment Epithelial Detachment
Species: Homo sapiens
Database: Enrichr library DisGeNET
Set type: genes associated with a disease
Resource: https://www.disgenet.org

Genes (11):
- AIFM1 (apoptosis inducing factor mitochondria associated 1)
- APAF1 (apoptotic peptidase activating factor 1)
- ARMS2 (age-related maculopathy susceptibility 2)
- CASP9 (caspase 9)
- PRKCQ (protein kinase C theta)
- CASP3 (caspase 3)
- CRB1 (crumbs cell polarity complex component 1)
- CFH (complement factor H)
- HP (haptoglobin)
- IFNA2 (interferon alpha 2)
- COL2A1 (collagen type II alpha 1 chain)
